Relations of Homo sapiens ESAM in curated interaction databases, through Pathway Commons

ESAM interacts with C3orf52 (IntAct/BioGRID) [PMID 32296183]; CENPF (IntAct/BioGRID) [PMID 28514442]; ENG (IntAct/BioGRID) [PMID 31540324]; KIF14 (BioGRID) [PMID 31586073]; MDC1 (IntAct/BioGRID) [PMID 28514442]; MPHOSPH8 (IntAct/BioGRID) [PMID 28514442]; MTDH (BioGRID) [PMID 22199357]; TMBIM6 (IntAct/BioGRID) [PMID 32296183]; TOP1 (IntAct/BioGRID) [PMID 28514442].